# mitochondrion inheritance (GO:0000001)

Organism: Saccharomyces cerevisiae
Source: YeastEnrichr library GO Biological Process 2018
Set type: genes annotated to a Gene Ontology biological process

Genes (29):
- ABF2 (DNA-binding protein ABF2)
- ACT1 (actin)
- ADY3 (Ady3p)
- ARC15 (Arc15p)
- ARC18 (Arc18p)
- ARC19 (Arc19p)
- ARC35 (Arc35p)
- ARP2 (actin-related protein 2)
- ARP3 (actin-related protein 3)
- BUL1 (ubiquitin-ubiquitin ligase BUL1)
- DNM1 (dynamin-related GTPase DNM1)
- GEM1 (ERMES complex Ca(2+)-binding regulatory GTPase GEM1)
- MDM1 (Mdm1p)
- MDM12 (ERMES complex subunit MDM12)
- MDM20 (Mdm20p)
- MDM31 (Mdm31p)
- MDM32 (Mdm32p)
- MDM36 (Mdm36p)
- MMR1 (Mmr1p)
- MYO2 (myosin 2)
- NAT3 (peptide alpha-N-acetyltransferase complex B subunit NAT3)
- NUM1 (Num1p)
- OLE1 (stearoyl-CoA 9-desaturase)
- PHB1 (prohibitin subunit PHB1)
- PHB2 (prohibitin subunit PHB2)
- PTC1 (type 2C protein phosphatase PTC1)
- TPM1 (tropomyosin TPM1)
- TPM2 (tropomyosin TPM2)
- YPT11 (Rab family GTPase YPT11)
